Organism: Mus musculus
Source: miEAA, GO Annotations indirect mature

microRNAs (13):
- mmu-miR-132-3p
- mmu-miR-136-5p
- mmu-miR-149-5p
- mmu-miR-15a-5p
- mmu-miR-181a-5p
- mmu-miR-22-3p
- mmu-miR-223-3p
- mmu-miR-30e-5p
- mmu-miR-324-3p
- mmu-miR-362-5p
- mmu-miR-421-5p
- mmu-miR-669f-3p
- mmu-miR-7b-5p

microRNA set: catecholamine secretion (GO:0050432)
